# negative regulation of synoviocyte proliferation

Organism: Homo sapiens
Source: Gene Ontology annotations
Aspect: biological process
Evidence codes: IDA direct assay

Any process that stops, prevents or reduces the frequency, rate or extent of synoviocyte proliferation.

Genes annotated directly (1):
- MIR181C (microRNA 181c): acts upstream of, IDA PMID:28379604

Identifier: GO:1901646
Synonyms: down regulation of synoviocyte proliferation; down-regulation of synoviocyte proliferation; downregulation of synoviocyte proliferation
Parent terms: is a negative regulation of epithelial cell proliferation; is a regulation of synoviocyte proliferation
Regulates: negatively regulates synoviocyte proliferation
